GO term: mitral valve morphogenesis
Species: Macaca mulatta
Database: Gene Ontology annotations
Description: The process in which the structure of the mitral valve is generated and organized.
Identifier: GO:0003183
Parent terms: is a atrioventricular valve morphogenesis; part of mitral valve development
Child terms with annotated genes: mitral valve formation (3)
Aspect: biological process
Evidence codes: IEA electronic annotation

Genes annotated directly: involved in, IEA (8):
DCHS1 ADAMTS19 ACVR1 SOX4 EFNA1 BMPR2 SMAD6 BMPR1A

Further genes annotated to more specific terms (2):
NOTCH1, ZFPM1
